# cervical squamous cell carcinoma

Organism: Rattus norvegicus
Source: Rat Genome Database disease ontology annotations
Evidence codes: ISO sequence orthology

A cervix carcinoma that has material basis in squamous cells of the cervix.

Genes annotated directly (23):
- Csf1r (colony stimulating factor 1 receptor): ISO PMID:18565574
- Brip1 (BRCA1 interacting DNA helicase 1): severity, ISO PMID:24708616
- Cd82 (Cd82 molecule): ISO PMID:15642213
- Tnfsf4 (TNF superfamily member 4): severity, ISO PMID:28086903
- Ccl22 (C-C motif chemokine ligand 22): severity, ISO PMID:28086903
- Bax (BCL2 associated X, apoptosis regulator): ISO PMID:17694953
- Mir31 (microRNA 31): ISO PMID:21658006
- Tnfrsf4 (TNF receptor superfamily member 4): severity, ISO PMID:28086903
- Timp2 (TIMP metallopeptidase inhibitor 2): ISO PMID:16619570
- Tymp (thymidine phosphorylase): disease progression, ISO PMID:16803522
- Birc2 (baculoviral IAP repeat-containing 2): disease progression, ISO PMID:12208731
- Smad3 (SMAD family member 3): severity, ISO PMID:28086903
- Pik3ca (phosphatidylinositol-4,5-bisphosphate 3-kinase, catalytic subunit alpha): ISO from ClinVar PMID:15016963
- Tp53 (tumor protein p53): disease progression, ISO PMID:17969407
- Foxp3 (forkhead box P3): severity, ISO PMID:28086903
- Mir21 (microRNA 21): ISO PMID:26010154
- Pdpn (podoplanin): disease progression, ISO PMID:16528371
- Fgf7 (fibroblast growth factor 7): ISO PMID:17306351
- Fosl1 (FOS like 1, AP-1 transcription factor subunit): ISO PMID:15514944
- Tmbim6 (transmembrane BAX inhibitor motif containing 6): disease progression, ISO PMID:15337562
- Fos (Fos proto-oncogene, AP-1 transcription factor subunit): disease progression, ISO PMID:15514944
- Adar (adenosine deaminase, RNA-specific): disease progression, ISO PMID:28109322
- Ccr4 (C-C motif chemokine receptor 4): severity, ISO PMID:28086903

Shown not to apply (1):
- Fgfr3 (fibroblast growth factor receptor 3): no association, ISO PMID:11605053

Identifier: DOID:3744
Synonyms: squamous cell carcinoma of cervix; squamous cell carcinoma of the cervix uteri
Parent terms: is a squamous cell carcinoma; is a cervix carcinoma
